Organism: Rattus norvegicus
Source: Gene Ontology annotations
Aspect: biological process
Evidence codes: ISO sequence orthology

Genes annotated directly: involved in, ISO (4):
Bdnf, Ntrk2, Plat, Plg

GO term: trans-synaptic signaling by BDNF, modulating synaptic transmission
Cell-cell signaling between presynapse and postsynapse, via the vesicular release and reception of brain derived neurotrophic factor (BDNF), that modulates the synaptic transmission properties of the synapse.
Identifier: GO:0099183
Parent terms: is a trans-synaptic signaling by BDNF; is a trans-synaptic signaling, modulating synaptic transmission
